GO term: lncRNA binding
Species: Bos taurus
Database: Gene Ontology annotations
Description: Binding to a long noncoding RNA (lncRNA).
Identifier: GO:0106222
Synonyms: long noncoding RNA binding
Parent terms: is a RNA binding
Aspect: molecular function
Evidence codes: IEA electronic annotation

Genes annotated directly: enables, IEA (16):
- ATP2A2 (ATPase sarcoplasmic/endoplasmic reticulum Ca2+ transporting 2)
- STAT3 (signal transducer and activator of transcription 3)
- DDX17 (DEAD-box helicase 17)
- SMARCA4 (SWI/SNF related, matrix associated, actin dependent regulator of chromatin, subfamily a, member 4)
- EEF2 (eukaryotic translation elongation factor 2)
- SUZ12 (SUZ12 polycomb repressive complex 2 subunit)
- YY1 (YY1 transcription factor)
- RBM33 (RNA binding motif protein 33)
- SIRT6 (sirtuin 6)
- ELAVL1 (ELAV like RNA binding protein 1)
- CSDE1 (cold shock domain containing E1)
- DNMT3A (DNA methyltransferase 3 alpha)
- KLF4 (KLF transcription factor 4)
- BRD3 (bromodomain containing 3)
- PDIA3 (protein disulfide isomerase family A member 3)
- KDM1A (lysine demethylase 1A)
